Organism: Homo sapiens
Source: miEAA, Cellular miRNAome Highly expressed mature

microRNAs (15):
- hsa-let-7a-5p
- hsa-miR-186-5p
- hsa-miR-150-5p
- hsa-miR-181a-5p
- hsa-miR-22-3p
- hsa-let-7f-5p
- hsa-miR-146b-5p
- hsa-let-7g-5p
- hsa-miR-21-5p
- hsa-miR-142-5p
- hsa-miR-92a-3p
- hsa-miR-26a-5p
- hsa-miR-101-3p
- hsa-miR-29a-3p
- hsa-miR-191-5p

microRNA set: Highly expressed in Natural killer cell
